Organism: Homo sapiens
Source: GeneSigDB
Tissue: Breast
Study organism: Human
Platform: affy_U133A
Source paper: PMID 19225562, Table3a1

Genes (8):
PLAGL1, AMFR, CRYBB2, NBN, LPAR1, AK2, TMPO, PSPH

Signature: Breast_Martin09_8genes
Table 3. Most differently expressed genes by race/ethnicity independent of the tumor ER status; Tumor epithelium *At least 1.5-fold difference in expression and P 0.05 comparing African-American versus European-American patients ( = reference).
